T cell differentiation (GO:0030217)
Mus musculus, miEAA, GO Annotations indirect mature

microRNAs (146):
- mmu-miR-203-5p
- mmu-miR-15a-5p
- mmu-miR-466e-5p
- mmu-miR-130b-3p
- mmu-miR-1187
- mmu-miR-3079-5p
- mmu-miR-429-3p
- mmu-miR-669m-3p
- mmu-miR-200a-3p
- mmu-miR-466i-5p
- mmu-miR-9-5p
- mmu-miR-30a-5p
- mmu-miR-340-5p
- mmu-miR-181a-5p
- mmu-miR-1264-3p
- mmu-miR-7116-3p
- mmu-miR-1195
- mmu-miR-882
- mmu-miR-1199-5p
- mmu-miR-19b-3p
- mmu-miR-342-3p
- mmu-miR-29b-1-5p
- mmu-miR-105
- mmu-miR-706
- mmu-miR-3473a
- mmu-miR-7b-5p
- mmu-miR-497a-5p
- mmu-miR-30d-5p
- mmu-miR-1197-3p
- mmu-miR-2139
- mmu-miR-27a-3p
- mmu-miR-466m-3p
- mmu-miR-3095-5p
- mmu-miR-3098-3p
- mmu-miR-1897-5p
- mmu-miR-466f-3p
- mmu-miR-466k
- mmu-miR-221-3p
- mmu-miR-34a-5p
- mmu-miR-142a-5p
- mmu-miR-181b-5p
- mmu-miR-434-3p
- mmu-miR-30c-5p
- mmu-miR-362-5p
- mmu-miR-301b-3p
- mmu-miR-290a-5p
- mmu-miR-208a-5p
- mmu-miR-193b-3p
- mmu-miR-208b-3p
- mmu-miR-466l-5p
- mmu-miR-134-5p
- mmu-miR-376b-3p
- mmu-miR-3081-3p
- mmu-miR-1894-5p
- mmu-miR-6951-3p
- mmu-miR-3082-5p
- mmu-miR-34b-5p
- mmu-miR-298-5p
- mmu-miR-384-5p
- mmu-miR-136-5p
- mmu-miR-7578
- mmu-miR-30b-5p
- mmu-miR-96-5p
- mmu-miR-455-3p
- mmu-miR-690
- mmu-miR-541-5p
- mmu-miR-3075-5p
- mmu-miR-294-3p
- mmu-miR-324-3p
- mmu-miR-302a-3p
- mmu-miR-680
- mmu-miR-29b-2-5p
- mmu-miR-302b-3p
- mmu-miR-30e-5p
- mmu-miR-466i-3p
- mmu-miR-5100
- mmu-let-7b-5p
- mmu-miR-466p-5p
- mmu-miR-297a-5p
- mmu-miR-210-3p
- mmu-miR-503-5p
- mmu-miR-34c-5p
- mmu-miR-1904
- mmu-miR-185-5p
- mmu-miR-466a-5p
- mmu-miR-29b-3p
- mmu-miR-3089-5p
- mmu-miR-3082-3p
- mmu-miR-499-5p
- mmu-miR-449a-5p
- mmu-miR-140-5p
- mmu-miR-546
- mmu-miR-712-5p
- mmu-miR-122-5p
- mmu-miR-223-3p
- mmu-miR-129-5p
- mmu-miR-205-5p
- mmu-miR-339-5p
- mmu-miR-149-5p
- mmu-miR-195a-5p
- mmu-miR-741-3p
- mmu-miR-467g
- mmu-miR-10b-5p
- mmu-miR-758-3p
- mmu-miR-124-3p
- mmu-miR-10a-5p
- mmu-miR-362-3p
- mmu-miR-3105-3p
- mmu-miR-292a-5p
- mmu-miR-713
- mmu-miR-709
- mmu-miR-29a-3p
- mmu-miR-804
- mmu-miR-665-3p
- mmu-miR-3968
- mmu-miR-876-5p
- mmu-miR-338-3p
- mmu-miR-5101
- mmu-miR-133a-3p
- mmu-miR-208a-3p
- mmu-miR-5135
- mmu-miR-2861
- mmu-miR-24-3p
- mmu-miR-466d-5p
- mmu-miR-211-5p
- mmu-miR-295-3p
- mmu-miR-222-3p
- mmu-miR-132-3p
- mmu-miR-26a-5p
- mmu-miR-199a-5p
- mmu-miR-3106-5p
- mmu-miR-1941-3p
- mmu-miR-466o-3p
- mmu-miR-16-5p
- mmu-miR-182-5p
- mmu-miR-291a-3p
- mmu-miR-155-5p
- mmu-miR-329-3p
- mmu-miR-204-5p
- mmu-miR-190a-5p
- mmu-miR-23a-3p
- mmu-miR-31-5p
- mmu-miR-302d-3p
- mmu-miR-466h-3p
- mmu-miR-129b-5p
- mmu-miR-467f
